Curated Gene Ontology annotations of one organism
Evidence codes: ISS sequence or structural similarity

cytoplasm (cellular component, GO:0005737)
- gyrB (DNA gyrase subunit B): located in, ISS

Organism: Chitinophaga japonensis
